Set: F5
Species: Homo sapiens
Database: Harmonizome dataset DepMap CRISPR Gene Dependency
Description: coagulation factor V (proaccelerin, labile factor). This gene encodes an essential cofactor of the blood coagulation cascade. This factor circulates in plasma, and is converted to the active form by the release of the activation peptide by thrombin during coagulation. This generates a heavy chain and a light chain which are held together by calcium ions. The activated protein is a cofactor that participates with activated coagulation factor X to activate prothrombin to thrombin. Defects in this gene result in either an autosomal recessive hemorrhagic diathesis or an autosomal dominant form of thrombophilia, which is known as activated protein C resistance. [provided by RefSeq, Oct 2008] (NCBI Entrez Gene Database, 2153)
Link: https://depmap.org/portal/cell_line/ACH-001067
Set type: cell line
Association: gene-cell line associations by sensitivity of cell line to gene knockdown
Measurement: relative cell proliferation

Genes (1223):
ZNF446, GDF10, HACD1, SPG7, CLCNKB, RPS6KL1, SSNA1, CPN2, NCKAP5, SNRK, CFAP119, TTLL4, RUFY2, ZNF891, ADIG, ADGRG6, C1RL, HES2, PPP1R3F, VENTX, NKX6-3, ELAC1, WNT4, MGRN1, KCTD20,
ACVR1B, COMMD9, ZDHHC12, ZNF283, SLC2A8, SAMD11, PKP3, HTR6, COL6A2, SCT, PPP6R2, SYCE3, CCNY, CASP1, GMEB2, STIM1, ATP6V0E2, IGFALS, PLEKHM2, SLC39A13, ARHGEF17, SYT5, CNOT10, CMSS1, PXT1,
FAM117B, SIRT3, NLRP6, SSBP4, B3GNT6, MS4A4A, FRG1, ENOSF1, NIPAL1, DGAT1, CCDC127, CCDC81, CUEDC2, HROB, TUBB3, RPS6KA6, NODAL, KRTAP13-1, DIO3, ASPRV1, MORN1, CD109, TPD52L2, CENPV, CIMIP4,
RAB20, BMP6, PLAUR, ZNF672, NEK10, SHROOM2, KHDC1L, OR52B2, AKT1S1, SCMH1, NAT14, RTN4RL1, TRPV1, ADORA2B, ZAR1, MGLL, VAMP1, FBXO30, CST6, RAB40B, PIP5KL1, GNB5, LZTS3, RAD23B, EXOC3L1,
SGK1, NHEJ1, FBXL18, TMED6, IDI2, HAAO, RBM6, MCHR1, WDR62, PLD2, PHF19, ZBTB34, IFT122, TSSK6, IFT20, DNMT3B, TNFRSF25, RAPGEF6, CAPN15, HPDL, FAXDC2, AVL9, MRNIP, PNMA6A, C11orf21,
CIMAP1A, ASB13, YIF1A, MLH1, MEAK7, CACNA1A, OR2A2, EHMT1, CWH43, CIRBP, MAP2K3, MRO, FNDC11, DOK3, GALNT11, TRPV6, GPATCH3, CLCN5, TMEM18, MTIF3, SHF, RGS19, BCL2L13, TMC2, CSRNP1,
TCP10L, CELF1, ZNF226, C16orf96, FXYD1, BICD2, GZMM, ACOX3, DAPK3, DUSP2, VDAC3, CLIP4, CHRM4, SLC25A25, NOXA1, PPP2R5D, BRD9, ZBTB47, C1QTNF12, ACY1, WFDC8, TMEM69, AMDHD2, KLHDC4, CTDSPL,
SCAI, AADAC, ZNF185, APTX, TBC1D22A, ZNF10, LRSAM1, RGL2, CDK5R1, LAD1, MECP2, LCAT, MAN1C1, GSTO2, TGM7, ZFP64, SERTAD1, PLCD1, RPS6KB1, KCNJ4, GMEB1, TMEM235, SLC34A3, FAM53C, EME2,
LDHD, TRIM16, ENAH, ZC3H7A, ZNF37A, CLPSL1, ZNF789, CCDC28B, FBXO28, MAP3K12, WDR38, EIF5A2, SLC25A31, ZMYM5, COL4A5, KDM4B, CARD10, SOX21, LAMA3, USP19, HELLS, GRHPR, ATRN, TMEM276, ITM2C,
HSPA12B, GLYCTK, NECTIN3, AIP, PGRMC1, FIBCD1, FOXC2, FRG2B, TRMU, DEGS2, VMAC, DUSP13B, ISL2, ROCK1, PGAM5, DYNC1LI2, COLGALT1, ATP6V0A1, C6orf47, CYP26A1, S100A1, RRP1B, FAM53A, ABCC5, TMED3,
CNKSR1, GUCD1, CMPK2, PUSL1, SARDH, DYNLT1, RASSF4, DRC4, CASTOR1, TXLNG, THYN1, GPS2, HCFC2, MYCL, AEN, SACK1E, ICMT, TBX2, SURF1, GPR179, ELL3, BPIFB1, FOXD4L5, SCARB2, GPR119,
IER5, MAGEA8, YBEY, CIBAR2, GRIN3B, ACAP3, KLF6, ZSWIM7, SNX9, TNN, CD74, THRA, COQ3, KIF15, USF2, YTHDF1, DLGAP5, ACHE, ACADVL, REV1, HHIPL1, SLC25A4, PLEKHJ1, ALDH5A1, RFX1,
LAIR2, LRCH3, TTYH3, ARC, RNF224, CFD, SPNS2, SCAMP4, AGTRAP, LTK, PRR12, KLC1, MXD3, NEFH, DUOXA1, UBOX5, LIPE, TLR5, C1QTNF2, ARMC9, UBXN6, GNA14, ZNF225, ADPRHL1, PLPBP,
HDLBP, PDLIM4, ATG16L1, CREB3L1, PLEKHG6, OR9A4, QSOX1, AANAT, NABP2, THUMPD1, SPATC1L, SEBOX, VILL, DYNC2I2, LRRC45, FOXRED2, RCE1, SUN2, TBC1D17, KRTAP8-1, PDP2, WDR89, PRR35, CLDND1, LGALS1,
TCF23, ARAP3, TULP1, MFAP5, GNB4, AGRN, TATDN2, CCNJ, DDX17, CMTM3, SLC27A1, JSRP1, YBX3, FLOT2, TCFL5, OR2T29, CYP1A1, OTUB1, NRAS, JAM3, MAP1LC3B2, HMGXB3, PHYHIP, PARP1, EPS15L1,
ZNF703, THSD4, RAPGEFL1, ADRA1D, SLC45A4, MMP1, DGKE, EPS8L2, GOLGA1, LIF, OR8U1, ACOT13, VIPAS39, GSTA3, SLC13A2, UNC5D, KATNAL1, AKR1B1, DVL1, OTOP2, UBASH3B, TRIM4, ZMYM6, DNAJB7, CHCHD5,
RNF181, ZNF613, PIP, SCARB1, TPGS1, UBE2A, STAG1, SIRT7, PIMREG, SEMA5B, NUDT5, CABIN1, PLEKHG4B, P2RX2, MORN4, MSH4, ARSL, ATXN1L, RNF149, SERHL2, GUCY2F, CASKIN1, FMO1, MATCAP1, TCTN3,
GALNT1, GBX1, CEND1, PLPPR2, CHAMP1, CHD1, UROC1, HPS3, PCDHAC2, NAPRT, ZNF526, TM6SF1, FANCA, GTPBP3, CTPS2, GDE1, FBXL22, NNAT, DELE1, PPP1R14D, AMMECR1L, ZC3HC1, PLIN5, PPP1CC, HSPA4L,
PDHB, RHBDD3, FHOD3, GFAP, OR2V2, BCL9L, CHRAC1, EMC8, TMEM38A, ASF1B, SMPD2, SERPINB1, CCN6, APEX2, ZFAND6, CFAP300, SRD5A3, HEATR9, ZNF629, ITK, GSTA1, STARD9, MPND, SLC38A4, DCAF8L1,
TMEM255A, KCTD2, SPIRE2, U2AF1L4, CEP250, TTC29, GNL1, C10orf53, EPB42, ZNF836, COX15, TINAGL1, NEIL1, CHST10, CAPN10, TBCCD1, GJC1, FAF1, MYO1G, TPPP, NINJ2, ZNF577, RHOXF2B, GDF11, SPATA31A3,
NPPC, TCF25, SORBS2, NCDN, MYLK4, PET100, SAMD14, RIDA, H1-0, RAD54L, INPP5F, CTNND2, FAM185A, TMEM175, GOLGA7, HCRT, GALNTL6, FNDC5, IRF3, MMP25, ATG12, HIPK1, IFT172, LCN10, STIP1,
FBXO24, USP48, EFHD1, FRMD7, MPG, AK1, SLC2A14, SLC5A6, ENDOV, SPATA18, FRZB, DUSP23, CLRN2, SLC24A1, LIMD2, POU2F1, PF4, SPSB3, PSPC1, IFNA21, IL1A, PHLDB2, PPP1R16A, NCF1, PNPLA2,
HSP90AB1, PRNP, APOL3, CCDC85C, RAF1, ENOPH1, TBC1D23, PLAA, SLC29A4, IL22RA1, MYO5C, VCAN, CYP4B1, FLNC, NAXE, RBBP8NL, MKS1, ATN1, PLEKHG5, IFNA4, CTDSP2, GLG1, PRR18, DPY19L4, ZNF594,
PCGF2, ITFG2, AGAP2, PGLYRP2, DCAF15, ZNF100, ZNF622, NANS, ATP2B4, RAB15, CSTB, CCSAP, ATAD3A, UVSSA, PAGE1, CACNG1, PSME3, PPY, FOXH1, ZKSCAN5, SGMS1, RAB34, CHGB, ASIC1, SP100,
SLX9, TMEM232, SMAP1, CFC1, PACC1, PAQR6, LSS, CHRNA6, ARL14, TMCO6, ADRB3, ALS2, C22orf23, VAV2, BSDC1, COQ7, BMX, FGF3, NQO1, DPRX, TANC1, TPST1, DNAJC16, MDM4, MICOS13,
FBXO10, MTRFR, B4GALNT3, TMX1, IL18BP, MZF1, LANCL1, FBF1, TBC1D10A, E2F4, FBXL13, FBH1, CDCA4, SEC31B, STK25, RIC8A, RTN3, C15orf62, CCPG1, AP5Z1, RAX2, STAT6, BMF, PASK, CNNM3,
FAM163B, YPEL3, ZNF511, SLC4A9, RELB, TAPT1, SMARCD1, TRAF7, DEF8, PPM1G, LOXL3, NAP1L1, AKR7A2, LEFTY1, CHST2, SLC25A24, AMBP, NANOS3, SORCS3, DDO, OXSM, CHD9, ZNF202, SLC66A1, PRAP1,
SPOPL, WASHC2C, HELZ2, ANKRD40, MTCH2, MEMO1, DDRGK1, SPNS1, RIPK1, TNFRSF10B, TICAM1, PPIB, YWHAG, CCDC167, STAB1, CLPS, TP53I13, MYD88, FANCG, LMF2, NPL, TMPRSS13, ERN2, PARP14, STYXL2,
C17orf67, APOO, CYB5D2, HIGD1A, CCN1, KLHDC10, MAPK14, ARPC1A, GALT, NCOR1, OR51S1, FANCD2, RUSC1, RAMP2, CNP, ZNF653, ZNF615, CLSTN2, EPC2, FKBP2, FHIP1A, RHOG, LTB4R2, RANBP3, CORO1C,
NFX1, SNAP29, AOC2, OR5AC2, PRICKLE4, ZNF341, DNAJB12, ZNF485, ANKRD11, VWA8, CNN1, TRIM28, MAB21L2, KIF2C, CFAP299, BRI3, STING1, BARX2, FANCF, LIG4, SZT2, RAPGEF1, WDR88, KCNJ11, SH3BP2,
TDP2, HSDL1, HSPB7, RTL9, PTPRJ, SBF2, MTHFR, PURA, LDB3, IQCE, NSMF, IFT46, RRP36, LDB1, ACTR5, TM7SF2, SSX2IP, FAM120A, USP15, CYP7B1, SPMAP2, USP38, ADD1, FAM193B, NAV3,
GMIP, TAS2R3, PSME1, CAPN3, PROB1, SREK1, LORICRIN, ITPKA, ABCB11, CHMP4C, RASGEF1A, TUBB2B, BICDL2, PLIN4, HRH4, PLEC, NRM, HOXC5, COMTD1, SYT3, MTO1, AP3M2, YWHAB, INKA1, SPG11,
USP45, SLC4A1AP, ABR, VEGFB, FAAP100, ABCA2, PUS1, CERK, ASAP3, EME1, CCDC137, ACD, SRSF9, RAB29, ACKR4, TCEAL3, SLC2A10, TRAPPC9, CCND3, B3GALT1, PGAP1, PRB2, HCN2, RNASEH2A, OR11H4,
S1PR4, EPC1, OR52M1, SLC22A11, FAM186A, TEPSIN, CCDC88A, STK11, ESCO2, ARHGAP33, NIT1, XRCC4, PPP2R5E, CTRL, PDPR, VPS9D1, ADRM1, NTN3, COMP, MOGAT1, CYP11A1, HOXD12, PVRIG, TEKTIP1, FOXN4,
SFXN2, PPM1D, ZNF550, FANCI, SPIRE1, FAM161A, TMEM184B, ADAM9, VAT1, C9orf50, AKIP1, MMP8, DRC5, GDI1, MFSD12, PTGS2, CRACDL, CIB2, CST3, LSR, TSPYL4, SPATA31E1, PBX2, OGG1, CENPF,
HES7, SLC25A28, TXNRD2, RNF223, LRRC51, MBD2, EXD1, TMEM39B, DYNLT2, OR51L1, MADCAM1, EML3, SEPTIN5, DQX1, TIGD5, TAAR6, RIF1, TMEM11, ARL6IP1, TNFRSF8, OLIG3, CDC25A, PAXIP1, C2orf66, ITPRIPL1,
CRAT, PCNP, LRP1, TMEM95, WWC1, MTG1, ABTB3, DMKN, GBGT1, H3-3B, ASB1, AMHR2, PAGR1, PHYHD1, SGTA, NSUN5, THADA, NUDT8, SLC35E1, CA1, ZNF416, CUZD1, VAPA, TM9SF1, PLA2G12A,
ACOX2, SLC30A9, REXO5, BTBD1, SLC25A11, LRRC23, SLC6A1, ZMYM3, SPANXN2, SYNCRIP, HTR1A, PWWP2A, KMT2A, NCF4, UTS2, GLO1, WIPI1, HIRIP3, GTPBP10, C17orf107, ZBTB2, FBXO41, RNASEH1, TNFRSF14, ZNF141,
MYBPH, PDE1B, THAP6, SURF2, ELMO2, ARTN, KAT2A, OSM, MIB2, CHTF18, B3GNT1, IL17D, ACAD9, PSMF1, GGNBP2, SNX21, LRP2, ZNF449, MEIS2, AGMAT, GPANK1, ZNF609, RHOT2, PROCA1, B9D1,
UBAP2L, MEA1, CHCHD3, PIP5K1C, OR13C2, CD37, ERICH5, RAB5C, DSCC1, ACAD10, CYP19A1, COL20A1, FUCA2, SPX, KIFBP, TM6SF2, PQBP1, MAP3K1, GLA, CREBZF, TNFAIP2, POLG, CNBP, MPPED1, ATAD2,
GATAD2A, MORF4L2, GNPNAT1, SPACA4, APOL1, HADH, DPH6, TUBA8, KDELR2, AGGF1, PNMA1, BOD1, VCPKMT, CAPRIN2, RRM2B, GOLGA3, SLCO1B1, CDK5RAP3, ATF7IP, TCL1B, BCL2L12, OR4C6, NID1, UCHL5, PPM1E,
JUND, PRRX1, SGCG, PPFIBP1, CFDP1, NDUFS3, RHOT1, DLL4, AGBL3, DDX50, RIMKLB, MFSD2B, ADCY3, CEP170, YBX2, NDUFAF5, TLCD1, TLCD3B, CPA1, ZNF699, GGCT, CDK2AP1, MIMS2, TTC9C, IP6K2,
TEP1, FAM47A, ANKAR, SMO, ATP5MGL, UBAP2, IFT56, FBLIM1, GAS2L1, COL23A1, EZH2, GATA3, ASB6, CENPP, ZBTB21, ZSCAN22, ENKD1, POMK, ZFPM2, UQCC2, ARHGAP10, ZNF500, NAPEPLD, RTKN, RAB19,
REEP3, IER3, SMUG1, LRCH4, ITM2B, EPSTI1, DUSP12, MRM2, STBD1, ZNF398, FUNDC1, TSPAN31, RPS27L, TDRD1, UCN, CFAP206, DHRS1, ACBD6, ZDHHC4, SPATA31A7, NME2, ZNF695, BOD1L1, CCDC17, MRGPRE,
RAB40C, CELF6, KRTAP10-3, RPH3A, NPHP3, DENND3, MMP15, ZNF513, TEX261, ATG9A, WNK4, PRAMEF2, ETFBKMT, TRAF4, EDRF1, AKR7A3, EIF4EBP3, NFKBIE, ZFP36L1, PIAS3, BBS7, BRAP, IGFBP6, GJB7, ATG2A,
HIP1, TNNT2, RHBDF1, GJA9, CNPY4, CST2, PCNX3, UHMK1, PHACTR3, ZNF24, CEBPG, SNX10, CREG2, CLEC12A, TAF9, DCLK1, LDLRAD2, SETD3, F7, F11, NAALADL2, B4GALT2, ANKDD1B, PDCD6, SH3BP5L,
LIPG, SCAF11, LGALS3, BLTP3A, MMP3, ARMC5, ANKRD16, DNASE1, PDS5A, LIG3, HTRA4, MOB3A, OLFML2A, ZNF45, INPP5E, POLG2, AKIRIN1, CCDC121, RNF43, SLC2A3, ZMYM2, SLC10A6, SNX22, MEF2B, CCDC183,
USP47, SH3BGRL3, BEND6, ABHD15, MAPK1, PHF8, AP3M1, USB1, GHRH, AMACR, CTBP2, SNX33, ZBTB38, CEP128, SOHLH1, SEMA7A, BID, FAM219B, ASB12, CAMLG, NPB, ATP23, CD27, FLOT1, PRR7,
NDUFS7, CTSW, CPTP, CCNF, SGMS2, MCUB, SLITRK1, ATPAF2, TH, CANT1, FOXRED1, MRPL2, SLC52A2, MCPH1, SLC16A3, IRF2BP2, CATSPERQ, TDP1, GPRC5A, APBB3, TIMM17B, LRRC37A3, ZFP28
